Structure: ABarpap
Species: Caenorhabditis elegans
Database: WormBase anatomy annotations
Description: embryonic cell
Identifier: WBbt:0006389
Parent terms: is a embryonic cell

Genes expressed here (5):
- elt-6 (Transcription factor elt-6): WBPaper00004833
- nhr-2 (Nuclear hormone receptor family member nhr-2): WBPaper00040986 | uncertain, WBPaper00002779
- egl-18 (Putative transcription factor egl-18): WBPaper00004833
- hcp-3 (Histone H3-like centromeric protein hcp-3): uncertain, WBPaper00005281
- ceh-37 (Homeobox domain-containing protein;Homeobox protein ceh-37): WBPaper00046864

Genes expressed here: WBPaper00040986 (16):
- nhr-25 (Nuclear hormone receptor family member nhr-25)
- F38C2.7 (C3H1-type domain-containing protein)
- tbx-11 (Putative T-box protein 11)
- his-72 (Histone H3.3 type 2)
- sdz-28 (BTB domain-containing protein)
- aptf-4 (Transcription factor aptf-4)
- lsy-27 (Zinc finger protein lsy-27)
- hmg-11 (HMG)
- hnd-1 (Hand transcription factor 1)
- glp-1 (glp-1/Notch intracellular domain)
- tbx-38 (T-box protein 38)
- B0310.2 (C2H2-type domain-containing protein;Putative zinc finger protein B0310.2)
- hsp-3 (Heat shock 70 kDa protein C)
- tbx-37 (T-box protein 37)
- tbx-8 (T-box transcription factor tbx-8)
- egl-27 (Egg-laying defective protein 27;GATA-type domain-containing protein)
